# AMH (anti-Mullerian hormone) (part 3 of 3)

Organism: Homo sapiens
Source: GTRD 20.06
Method: at least one ChIP-seq meta-cluster of the factor in the promoter, -1000 to +100 bp from the transcription start site

Bound genes, continued:
LRRC37A6P, RBBP8, TMEM237, AC090227.3, PSMD9, ENSG00000280987, SUGT1P1, CDC6, IARS1, TLL2, RNVU1-27, RPS16, RNF135, MTMR14, CCDC97, HECW2-AS1, EMSY, HSPA1L, ARPIN-AP3S2, CYP2E1, ENSG00000255308, KLHL7, AL354892.1, ENSG00000253535, SUMF2,
RILP, LUC7L3, ENSG00000213160, CDC16, CTSH, TPD52, MYRIP, ENSG00000263125, ODF1, MXD4, ENSG00000253819, C8G, HPDL, ENSG00000278013, FPGT-TNNI3K, ENSG00000228957, ENSG00000254262, AL050343.2, HDAC6, RFESD, OR7E162P, TNC, DRG2, EDRF1, ENSG00000182109,
AC080011.1, DARS2, RPL7P4, PGBD4, POLR2C, ENSG00000240419, FAAP24, ENSG00000266910, FAM32A, EIF2S3, FGF1, ZEB1-AS1, LINC01807, PDE4DIP, ACACB, B4GALT5, ENSG00000280318, PPP1R36, H2BC4, INTS6, SLC16A1, NDUFB9, ENSG00000214244, FOXJ3, POLR1A,
CASR, AC073525.1, SLC14A1, LIX1L, KF456478.1, TRAPPC3, AC138331.1, FSD2, PLCZ1, BCL2, RPP14, TTC7B, ENSG00000232809, ELAPOR1, ZNF185, PABIR3, ENSG00000283563, RASSF3, SLCO1A2, ZFP90, ENSG00000232114, PTGS2, RHPN2, KMT5B, SLC25A3,
RPS24, CD207, TBKBP1, TTC41P, LINC01128, DHODH, PLAUR, AMFR, ACAP2, NUFIP2, ROR1, ZNF532, GALNT10, TMEM87B, USP16, LEMD2, FAM237B, THRAP3, RPS19BP1, ENSG00000278083, ENSG00000224040, ENSG00000224486, RUNX1T1, SORBS2, ZNF830,
ALG8, CDK18, PEX7, NIFKP4, AL360091.2, PPM1A, CRYZ, VTI1A, RNU6-514P, LINC02042, MAPKAPK5-AS1, ENSG00000272154, PDK2, MIR5582, PRAMEF12, ENSG00000124224, PLPP5, AC027279.2, VPS26A, NUBP2, AC004948.1, FAM107B, ENSG00000248050, SSB, SLC19A1,
DAD1, PPP2CB, ALPG, WDR13, AP001893.1, ST20, CHRM2, EXT1, LINC01121, RAB3IP, PVT1, ENSG00000235141, MITF, GEM, ZFC3H1, GOSR2, MYOCOS, ENSG00000218175, CDAN1, ENSG00000279236, OR7E29P, DHX15, DTD1, AC242426.3, AC016831.1,
LOC107986277, MAGI3, ENSG00000247199, LRRIQ3, TREM2, ZBED5, BICD1, ENSG00000225746, AC007250.1, LOC101928622, PABPC1, MRPS23, ENSG00000213228, AGAP11, VCPKMT, PCNAP4, RNF111, ENSG00000274173, ENSG00000243243, GLUD1P2, MYL5, CXCL16, SETD2, RAB1B, AP3S1,
GRB2, PKD1P6, TNPO1, LOC107984948, LOC105369187, ADHFE1, TSFM, CACNA1C-AS4, DGKD, FGD5-AS1, LOXL1, SYT3, SERAC1, KIFC2, ENSG00000240673, ENSG00000280057, RN7SL2, ENSG00000229325, LOC100420683, ENSG00000252550, PALLD, RAP2C, ENSG00000235991, CDH23, LIMCH1,
DNM1L, SSR1, DCDC1, FAM86EP, LOC124900375, SUDS3, CHRD, SLC5A4, SYCP2, UBR2, PLEKHO1, EPS8L1, ENSG00000279620, RPS13, CAPG, LRRC9, MIR3684, FHIP1A-DT, DGAT1, NAPG, SEPTIN2, POU2F3, GRB10, EPG5, ENSG00000272869,
AC062015.1, OXCT2P1, AL008721.2, CCNE2, CCDC51, RPSAP70, TERT, ENSG00000260669, TRIM15, ENSG00000278952, AC126763.1, MPRIP, OR56B4, RNU6-606P, UIMC1, CCDC66, RASSF1, TRA2B, EIF4G2, DIABLO, CEP126, PAIP1, ASPH, ENSG00000222449, AC006299.1,
GEMIN2, NOL4L, CRBN, ZBED11, TMEM87A, NEDD1, AVPI1, CYB5R5, RN7SKP127, ENSG00000223476, RNF139, TOX4P1, IER2, RBFOX2, ENSG00000275945, DDX3X, AC078814.1, FAM30A, MAD1L1, POC1B-GALNT4, ZNF8, ENSG00000258999, ANKRD44, ENSG00000232486, LY6D,
DIAPH1, AC139493.2, ENSG00000251452, TMEM212, MECOM, AC016738.1, PRKCSH, CNST, SRGAP3, RBM22, AL139412.1, TM4SF18-AS1, LMBR1, KATNAL1, PCYT1A, DENND3, FAM177B, SEMA6B, BRMS1, MAPKAP1, MEMO1, ENSG00000249085, CHUK, AHCY, C10orf88,
ENSG00000230212, PCLO, AL031056.1, NEU2, C19orf25, AL353604.1, DKFZP434A062, TIMM17B, MED6, ENSG00000229357, ENSG00000254929, DCP1A, SBDSP1, HAGLR, ARHGEF17, SLC5A11, YJU2, UBE2N, ENSG00000227586, AP002478.2, ENSG00000229831, B3GNT5, ENSG00000235819, SNRPE, ENSG00000227747,
BBS2, RN7SL452P, AC245014.1, AL137802.2, CASTOR3P, FAM169A, ENSG00000253798, DCTN2, AC096564.2, ZNF619, SFXN1, RPS6, PLK5, SWAP70, ENSG00000228404, SLC25A25, AL118522.1, ZNF397, ULK4, RPA3, PLPP1, SRPRB, TXNRD2, QTRT2, CARF,
ENSG00000176700, ZNF324, AC011595.2, LETM2, ENSG00000236318, MRPL36, COG5, CAPN8, RNASEH1, NID2, CASP2, RNU6-1305P, ALDH1A1, THY1, RNA5SP293, ZNF25-DT, ZNF462, LOC124900239, GLYATL1, ENSG00000229840, EDRF1-AS1, ENSG00000275381, ENSG00000270090, ENSG00000279330, HPCAL1,
ENSG00000255823, ECI2-DT, CTSA, ABHD12, PC, INHBA, C11orf71, ST7-OT4, SLC25A51, FO393419.2, AC020978.4, AC073657.1, HEY2-AS1, ENSG00000278388, ENSG00000250906, EPB41, RGS14, COPS7B, AFM, TDRD7, ENSG00000273860, SMC4, LINC01805, C1QBP, ACOX1,
MUL1, WDR26, NUP93, PGS1, UBE2D4, HIGD1C, WAPL, MACC1, DNM1P46, TMIGD3, P2RY1, KAT6A, TRPC6P9, CCDC125, CCDC127, C22orf31, ENSG00000260240, KLRK1, HMMR, TMBIM4, ENSG00000251131, UROD, STX10, CXXC4, ASNS,
GNA14, ATL1, UGT3A2, SGK1, SIPA1L3, SNX14, PSG11, RNF138P2, KALRN, AAK1, NR2C2AP, NOP56, GSX2, ENSG00000213110, ZFP36, ENSG00000257924, LINC01856, LOC100420707, ALDH7A1, FBXL2, CPAP, PKP4, ERGIC3, PRPF4, CHKB-CPT1B,
NOC4L, ENSG00000205464, ENSG00000227352, SLC37A1, SLC25A3P1, COL25A1-DT, CENPC, RPL29, ENSG00000115239, STK31, SMAD5, AF106564.1, AC246785.3, CHCT1, AC018716.1, ENSG00000216364, GPBP1L1, MC2R, SULF1, PTCH1, ADAMTS12, RBM22P3, NIFKP5, RRM1, ZBTB43,
ZNF654, TRPM3, AC007998.4, CNOT10, SMIM2-AS1, NDUFA5, AC019130.1, KPNB1, ENSG00000261811, AL022067.1, PMPCB, INO80B, H2BC2P, GARIN1B, AP005062.1, FOXK1, IFITM3, CDH17, ARPC5, ENSG00000231650, SUZ12, THAP12, AXL, PTCD3, ENSG00000268889,
AC010280.3, HNRNPLL, ENSG00000240033, AC087627.1, FYN, TMEM163, ITGB1BP1, SNORA47, ENSG00000251066, TRIM69, AD000671.3, IDS, GINS1, CMIP, CDK5R1, MIR6089, CHMP3-AS1, DCDC2, MAP2, ENTREP1, ENSG00000258813, SNHG25, RPL7AP61, SIVA1, ARHGEF33,
VAMP4, RN7SL350P, CIDECP1, RNPC3, LINC00471, KTN1-AS1, LOC100420186, SEC23IP, RPS25P10, MID1IP1, PRB2, MICALL1, LOC105369885, LOC643381, LINC02860, GCK, ENSG00000282432, ADGRL2, MAP3K21, NDUFA6-DT, SLC2A9, RALA, PYGO2, PGM5P2, ENY2,
SF3B5, CXCL12, FAM66C, MIS12, NR3C1, PHYKPL, ENSG00000232454, FLVCR2, YAF2, DDX39B-AS1, CLEC9A, DEFA6, KBTBD12, SNORA69, PLA2G10P1, NUP153, RAB11A, U6, RNY4P7, EIF3K, ENSG00000278992, BBS10, ENSG00000244142, AOAH, LOC100507250,
RNU6-97P, ATR, TOX3, AC107973.1, TSPAN12, SLC25A18P1, NARF-AS2, AC112693.1, SELENOP, FBXO32, MIR124-2HG, CERK, LINC01985, GPHN, MAP2K2, ZMAT4, DNTTIP2, DDX47, ENSG00000232350, LINC02739, CREBBP, GMPR2, FAM117A, DPY30, AC092807.3,
RRS1, FABP5P3, BPNT1, RPS29P20, PLEKHG7, LUZP1, RGS6, AC148476.1, ENSG00000230372, LL0XNC01-250H12.3, SOX13, RNU6-73P, ENSG00000278888, ENSG00000269388, MYH10, ENSG00000226048, LINC02268, ENSG00000227945, LOC100287808, POLR2J3-UPK3BL2, CFAP61, KLK14, RNF11, AL160396.1, PPFIBP2,
AC005225.2, NEBL, UGDH, LOC124900203, ZDHHC20, SUMO1, DAB1, RN7SL446P, CLEC2L, LOC105371574, CDKL1, GGCTP1, HELLS, SRI, KMT2D, CFP, LOC100421870, PXDN, TMX2, LMNB1, MIR6842, ENSG00000120709, MEF2C, SLC37A3, ROR1-AS1,
NR4A1, LINC02790, MIR553, ENSG00000260018, SRPRA, MTND2P8, KARS1, LOC100421775, ZNF611, PDE5A, FO704657.1, ENSG00000270506, MAEA, ERG, H3P45, UXS1, LOC101929408, RN7SL186P, ENSG00000248861, TNFSF9, LINC01409, STX16, SORD, SF3B3, ZBTB35,
ENSG00000258253, UACA, ENSG00000233008, MALAT1, RPL31P22, AC018445.1, BMI1, TMEM106C, ARMC9, NHS-AS1, CDIN1, IGLVIV-53, ANAPC5, DNAH11, MYOCD, AC024337.2, MAEL, HJURP, FBXO38, MSTO1, ENSG00000273537, MGAT4A, TBC1D4, ENSG00000227241, OR7E109P,
WDR64, AK3P3, ENSG00000259171, RPL18, TAF5L, SLC25A6P6, LOC100420990, WASF2, CYP26A1, PWWP2B, WDR27, MARCOL, ZNF407, SUCO, RUVBL1, ENSG00000237118, FMC1, FLG-AS1, P4HTM, ZNF45, BCL9, ST8SIA5, EMC7, DDX39B, BTBD9,
AC073333.1, ZFP64, KPNA3, AP3S2, ENSG00000259962, AC005046.1, NOXA1, TDO2, VAC14, KCNH8, ENSG00000279500, HS2ST1, AL359182.1, ATG7, RCN2, SOS1, RN7SL685P, AL021368.3, KCNJ15, ENSG00000220157, CYFIP2, SEPTIN9, ZXDC, FAM228A, ATG5,
ENSG00000248515, ENSG00000267692, SP140, KIF1A, ENSG00000267199, ENSG00000249599, ACOX3, HSPA12A, LRRC37A3, BDP1, KIF3C, CROT, GDAP1, RTN1, FEZ2, CRELD1, MAP6, AL592161.1, BMP8B, RBM12B, ENSG00000268839, SLMAP, ENSG00000184220, QPCTL, BTF3L4,
FSIP2, NLRP10, SMAD9, AFF1, NT5C2, CHIA, CD84, PRSS3P4, FOXC2, ENSG00000279755, AC009812.1, SREBF1, UBE2V1, NR4A2, AC122134.1, POLB, PROSER1, UQCRB, CHAF1A, LIMS1, RN7SKP152, GNG5B, PHF6, WDR7, KRABD4,
ARHGEF38, EXOSC9, SLK, MAP4K1, LOC732229, MTERF2, NPTN, ENSG00000253779, AC114808.2, E2F1, ENSG00000260774, NSMF, AL357127.1, PACRGL, RALGAPA1, RDM1, ARL15, UMPS, LOC100421259, SP110, ZSCAN12, SERGEF, GPR158, ENSG00000257865, FIS1,
ZNF354B, SNCAIP, POLR2J, QRSL1, ENSG00000250619, YKT6, PRKAG2, TBC1D2, MRPS27, MED31, ENSG00000232503, RASL11B, ENSG00000255471, ENSG00000279799, TBCB, SLC2A3, ATG12, DCAF8, SPATS2L, Metazoa_SRP, LINC02518, XPOTP1, LONRF1, GRM5, ENSG00000233708,
YY1AP1, AC010998.2, GSDMC, NEURL2, ZNF646, ENSG00000229213, CDC25C, ENSG00000232658, ECI2, AZI2, ENSG00000279638, OMA1, MRPS18B, ALAD, RN7SL861P, NSL1, ITGB8, CCT4, ZNF146, GOLPH3L, CDRT4, TRIOBP, EIF2D, NBEAL1, DNAL1,
ADNP2, PAX5, LOC124904115, AC092807.1, GSPT1, PPIP5K2, ENSG00000249240, ITFG2-AS1, SLC60A2-DT, CLN8, RPL32P4, ENSG00000213560, DPH3, TSTD2, ENSG00000116957, RDH13, BPTF, PVALEF, ENSG00000270670, ACOD1, PCDHGA3, XYLT1, POMZP3, LOC105377862, FUBP1,
CCDC181, LRRC3B, ENSG00000256725, PTPRR, OR2W5P, LOC100130268, LOC651644, LOC124902013, SPATC1L, LOC107984643, PTPN12, ABHD3, AC008035.1, LINC02621, SIM2, LMBR1L, MTND1P32, USB1, PRPF3, FKBP1A, GNAO1-DT, AL139099.4, ENSG00000256582, DTHD1, AL023284.4,
ENSG00000255292, TMX3, AC007349.2, TMC5-AS1, KRR1, AC018755.1, ENSG00000244642, LDHA, RPS5, ENSG00000260031, ENSG00000235763, LGR4, LOC102723413, DTNB, LIMA1, OR51E1, LACTB2-AS1, KCNJ16, AGO2, AC092059.1, RN7SL122P, CACTIN, MAFTRR, NECAB3, CADM2,
WDHD1, ENSG00000224640, WASHC5, RPL31P11, ENSG00000151067, EEF1A1, TIMM23, ENSG00000262633, MIR100HG, ZNF7, IGHD2-21, AK5, TTC7A, STAP2, ENSG00000281370, TSPAN3, ENSG00000256171, MFHAS1, SND1, DCPS, SERPINA11, ENSG00000253785, CDC27, GNPDA1, TRIP4,
ENO3, RHOB, NR2E3, ENSG00000264876, LINC01210, SNORA78, SULT1A2, WDR70, AGR2, ZNF529, TIPIN, ENSG00000159216, CDC73, MYBBP1A, PTK2B, WDR90, PRP4K, AC098614.1, ENSG00000271357, ENSG00000242198, ZNF12, C14orf93, ZIC4, DGKH, IGHV3-65,
PI16, NBPF15, ARHGEF7, CFTR, EXTL3, IRAK4, EDN1, BBX, ADAMTS15, C17orf67, AC012254.1, GBP5, CEP41, UBE2K, FBXO34, ENSG00000220960, IFT140, MSANTD2-AS1, RPS2P30, DHRS4L2, RN7SKP292, NOX4, ENSG00000236229, ENSG00000253879, FCHO2,
MIR4668, COL6A4P1, HSPD1P12, ENSG00000238225, PDLIM7, CCZ1, DLEC1, RN7SL19P, AC139887.4, MFSD6, IGSF21, PPP1R10, RTL10, KCTD1, CHRNA2, TMEM258, CXorf66, TSLIG2, AC104135.1, ENOPH1, RFX1, LOC124900364, ABCB7, PDE4C, TCEA2,
LNCROPM, ENSG00000212978, AL355581.1, RPL4, RNA5SP481, ZNF837, PDCD6, TMEM229A, MAPK8, MYSM1, SPSB3, ENSG00000233979, SKIL, PRPF40B, SRFBP1, AC103879.1, RPL17P33, EGLN3, CEP295, C5orf63, RPL21P78, NTF3, CYP51A1, ENSG00000226340, DMAC2,
LOC124900275, MKNK1, LOC124900277, ENSG00000198948, GTF2B, ENSG00000276412, CRB3P1, NRG1-IT1, ENSG00000237945, ENSG00000271369, FBXO3, OPHN1, MAP1B, MBD1, ENSG00000236862, TXNRD1, ENSG00000253912, ZNF639, RNF138, YPEL1, FMNL3, SIPA1L1, ACBD4, ENSG00000232196, CHKB-DT,
DDX51, UQCRC2, ENSG00000271430, ENSG00000261316, FBN2, CYCS, RN7SL123P, ENSG00000236327, AL136141.1, MAML1, CCNI, CD34, ENSG00000250956, SMIM26, ENSG00000279602, XRCC5, DENND4A, RNU1-141P, GFPT1, SDR39U1, CEMIP2, NIPAL2, MORC3, ENSG00000219575, CYTIP,
G6PD, KDM5C, ENSG00000249287, LPAR1, MPHOSPH10, AL358876.2, PLRG1, ST7-AS1, GRB14, ENSG00000258284, PWP1, ENSG00000218713, COMMD1, ENSG00000204365, ENSG00000236017, EP300, ENSG00000225808, RBP4, ENSG00000234636, ENSG00000224358, APP, KRT18P55, FRMD7, OLA1, SNAP23,
ST6GAL1, CPNE8, LINC00847, ENSG00000259655, ING1, ENSG00000248337, WWC2-AS1, COL27A1, VTRNA2-1, CHD2, AL353593.1, DSCAM-AS1, DYNC1LI1, CYCTP, TEX261, KANSL2, AC104063.1, RNU7-116P, IQGAP1, MTPAP, LINC02028, ADIG, BDNF-AS, AC004830.2, MOCS3,
MIR6509, TSC22D1-AS1, MCEE, ENSG00000228683, AMDHD1, C19orf47, RNU7-50P, OR52M2P, INTS4, INTS8, TACC2, ANKH, WBP1, LINC01366, BRD2, ENSG00000279598, GRAMD1C, USP8, IMMP2L, TRRAP, RPL6P11, VIRMA-DT, ENSG00000204860, TTC23, ENSG00000229282,
LYPD6B, EIF2AK1P1, USP49, ENSG00000261303, GRHPR, FAF1, ENSG00000227073, HS6ST3, HTRA2, RPL21P13, LINC01720, CCNG1, RN7SKP115, STX2, ZNF200, PCDHA1, SAXO6, MIRLET7I, EPHB2, MRE11, IL15RA, ENSG00000251279, ENSG00000213449, AC021860.1, SYBU,
LOC101927358, HSPA14, MIS18A, LOC101927661, ENSG00000224027, NAP1L1, THAP4, ENSG00000232813, VPS37B, TMOD3, MTND3P23, AC107958.3, ZNF211, ADAMTS2, TMEM209, HLCS, ENSG00000250770, SNAP91, ENSG00000253669, AC105046.1, ENSG00000267629, CPSF2, ENSG00000240761, MIR6128, GEMIN5,
DCUN1D4, ENSG00000217786, ECEL1P2, TAF1B, MRFAP1, ZNF585B, ENSG00000251249, ASH2L, CDK11B, TMEM225B, RNU6-478P, CALM3, DNAJC10, AFDN, RBM6, ATF6, MTMR2, RFC2, HLA-DMB, SLC16A11, AL356441.1, CSK, KCTD3, RN7SL717P, KDM2A,
ANKLE2, NPLOC4, KRT8, CNPY4, TMEM143, OSGEPL1-AS1, SNORA50C, IQUB, METTL16, SLC1A2-AS1, NUMA1, ASB6, TMCO1, AC008897.3, MOCS2, SNRPD2, ZNF548, AC007405.3, ESRRG, VPS50, AC011466.1, LOC105379109, PCBP1-AS1, H3C6, GABBR2,
IGLVV-58, WRAP73, ZNF852, TBC1D3P7, ENSG00000270655, DOK6, ZBTB48, RPL23AP50, H2AC6, SPATA2, PGD, RNF157, SART1, C1QTNF3, AC068025.2, SYNPO, DVL1, CTNNBL1, COL23A1, RACGAP1, ASS1P10, NUDCD1, PDCD10, GMPS, AP001372.3,
ENSG00000174715, CDC25A, SLC16A9, ELOF1, PRIM2, MIR4449, HIC1, R3HDM2, NDRG3, PKIB, CRTC3, AAGAB, MYO1F, GAREM1, LOC101929536, RN7SL344P, CPED1, MOSPD2, HAUS2, ENSG00000248574, RNVU1-4, PDIA3, UBE2I, CASP6, PLEKHA5,
ENSG00000267778, ZDHHC4, CSTF3-DT, FMC1-LUC7L2, SNPH, ALPK2, BAZ2B, SAP30L-AS1, RAD51C, CAPZA2, ZBTB8A, OR2U1P, MRPS9, UBE2Q1, SNHG21, MGAT5, SNX29, MMGT1, CLASP1, RNU6-792P, GGA2, AL359711.2, ENSG00000254064, ENSG00000271784, INTU,
GNB5, ACADM, ENSG00000281635, MAPKAPK3, ERBIN, CSNK1G3, RB1CC1, CTAGE12P, EPHA5-AS1, WDR74, OXTR, AL353708.1, LRRC23, AC083843.2, NPRL3, USP11, ENSG00000249206, RPS2P3, POLR1F, ENSG00000271418, SETD5, FANCL, LYRM7, NFASC, ENSG00000279284,
TIMM44, LARS1, CEP128, RIOX2, Z97653.1, RPL31P30, CLSTN3, B3GLCT, MEIKIN, ERV3-1, AP003123.1, DOCK8, CTC1, NFATC4, ARHGEF28, RMI2, ENSG00000232380, MICB, ENSG00000269253, AK3P4, ENSG00000235756, FAM111A, TEX14, UBE3B, EPHA1,
MCOLN1, NBEAL2, LOC100132857, ENSG00000236476, NKAIN2, HNRNPU, MIR4450, CCNL2, DAW1, CHIC1, KLKB1, GTF3C6, SLC35D2, KRT10-AS1, SSH2, RNU7-138P, SMARCA2, ZNF280C, ZNF687, OR10H1, EXOC4, ENSG00000274430, ZNF451, FNBP1, RPL7,
MIPOL1, Z99572.1, FFAR2, CNOT7, CYP2A6, ENSG00000269590, CLUL1, DEFB109F, RRM2B, ENSG00000249838, FAM86FP, CCDC6, RNU7-45P, ENSG00000177173, AC009159.1, BTG2-DT, MHENCR, SPAG1, IQCH, ADAMTS19, FRRS1L, AC008877.1, CKAP5, ZEB2-AS1, AC104170.2,
DPM1, MYOF, CDNF, ENSG00000275693, ENSG00000276841, ENSG00000215127, PRPF8, TLR5, YTHDF1P1, FBXO34-AS1, SIGLEC6, TMEM179, FYTTD1, MAP3K11, KLHDC10, SLC25A16, ARIH2, SPAM1, FTLP10, ENSG00000239969, PCNX3, AC087239.1, AL359397.1, LINC00957, CARD8,
SDCCAG8, MTM1, ENSG00000247570, GOLGA8A, CD36, BTN2A3P, ENSG00000225392, RPRD1B, COMMD8, ENSG00000266079, ENSG00000224553, IGSF6, LSM6, PJA1, IGHV3-57, ENSG00000278905, AC010198.1, ITSN1, RPL21P53, LINC00305, SPART-AS1, AL592301.1, ENSG00000236124, NARF, NCAPH,
ENSG00000224237, SLC25A5P5, ENSG00000166848, MKRN1, YBX1P4, TFAP2A, RPS21P1, PLA2G4D, TTC12, ENSG00000259695, RBM28, RNU6-238P, ZNF623, FAM193A, AL139161.1, ENSG00000272556, PHAX, LINC00652, COPZ1, ITGBL1, NFAT5, CHSY1, PBX1, ZNF230, ENSG00000232059,
MRPS31, FLYWCH1, SULT1C2P2, RASAL3, TOP6BL, EOGT, IRF2BP2, MAP4K3-DT, ANKRD13C-DT, MUC4, ENSG00000258591, NOP9, RWDD4, ATP9B, NME6, RIDAP1, RPF2P1, MIR6068, HMGN1P16, AL513314.2, PCSK1N, AOPEP, TERB1, ENSG00000248780, EWSR1,
EXOC3, IFT74-AS1, KIF13A, ATL2, MCF2L2, RNU6-40P, FNTA, ENSG00000264881, MSH2, SNORA1B, ENSG00000279840, UBC, RBM27-POU4F3, ENSG00000280161, ENSG00000259393, DENND2B, SDHAP4, WDR44, PLPP3, LOC124900243, EOLA2-DT, AC112693.3, TRPS1, TMEM52, PRMT3,
ENSG00000278621, ARNT, ZNF892, FHL1P1, CAD, LINC02607, BMF, ENSG00000162840, RPL14, TRIM16L, KRT20, GFOD1, LINC03063, ENSG00000270562, PSMB3, CWH43, SLC10A7, ENSG00000251523, MVB12B, SLC39A9, GABRE, CNTROB, GTF2F2, BLM, ENSG00000258881,
SYNE2, ENSG00000237298, ENSG00000257052, PAK1, PHACTR1, GK, ENSG00000270495, B3GNTL1P1, DTNA, ENSG00000231366, ENSG00000124593, FAUP4, ENSG00000234418, CACNB4, LIPH, FRS3, DYRK1A, TRAJ56, AL583722.3, POPDC2, MIR664A, C6orf163, DMRTA2, RPL23AP79, KCNK1,
RBM27, SLC38A4-AS1, DEPDC1B, LINC01852, RPS26, RTL8A, AC090517.2, EIF5A, GSAP, CEMIP, AC092674.1, OR7E47P, AC004817.1, POLR2I, BANP, ENSG00000272205, UBP1, TMEM81, MIR4505, MIR5188, HTR5A, TBPL1, LIPT2, AC106795.2, AC053503.5,
TOR1A, AC100827.4, RWDD1, SRP68P1, TENT4B, NTAN1, NRIP3-DT, WASHC3, SNRPD1, ENSG00000128692, HASPIN, REXO4, ABALON, SNRNP40, RNU6-536P, AL136301.1, CFAP251, RXRG, ENSG00000213087, ENSG00000265614, PSMD4, ENSG00000234354, CNN3, HNRNPA1P29, LINC00680,
KLHL12, EPS15L1, ZNF300P1, RPL23AP48, MARCHF8, THBS2, NUP42, GCLM, RPS13P8, MROH2A, AC119868.2, RBL2, ZNF614, TCP10L, ENSG00000270098, TSSC4, GPS2, TOM1L2, NUBP1, SPOCK2, ANK3, NAIP, STAT2, MOCS2-DT, ENSG00000214380,
CASP8, MAFK, KLRG1, ENSG00000273154, INO80D, HTR3E, YIPF5, ENSG00000248118, BBS1, TIMMDC1, USP40, DOCK10, VTA1, ITGAE, NRG1, LIN7C, CLMN, SLC30A4, ENSG00000276089, APC, ITIH5, FOCAD-AS1, ENSG00000276586, PSMD12P1, KIAA0930,
GDF5, RNU6-375P, CBLN3, AC097372.1, ZNF700, ENSG00000157306, ENSG00000233933, EIF3J, NAV1, H4C2, GTSF1, TMEM213, ENSG00000223586, ENSG00000233528, PRC1, ENSG00000270982, TEX41, MIR4512, IGBP1P3, ATRNL1, EXD3, RTCB, AC069023.1, ENSG00000250222, LOC101927259,
SLC30A9, ENSG00000258828, ENSG00000242307, HSCB, ENSG00000249112, KYAT1, ZCCHC8, ENSG00000266155, AL035045.1, ENSG00000232027, ZNF706, ZWILCH, VDAC1P13, SIK3, ENSG00000270024, ENSG00000257896, ENSG00000257954, ODAD3, RPL15P18, CTNNA1-AS1, ENSG00000219758, PSIP1, ENSG00000275312, APCDD1, AMACR,
MARK3, LINC00302, CEP112, ATP13A1, TLK2, ERO1A, CPD, ENSG00000243995, SDHA, LINC00676, LYPLA1, DDX42, MTCO2P4, MTURN, CAMK4, ENSG00000233691, EEF1B2P2, PTPA, HRCT1, POLE2, ENSG00000229814, USP32, CCDC117, ATG16L2, TBR1,
GSTO3P, TSC2, NDUFS1, ZNF311, SERPINB8P1, WDR31, HSPA4L, MTRES1P1, ENSG00000277498, RPL21P83, OCIAD1, LOC124902453, FRMD5, BICDL1, KRT26, AC067930.3, MIR3178, SEL1L2, AC005730.3, NRDC, LHX6, SLC35A5, LINC01817, GAS2, CEP152,
ASH1L, POLR1B, CNTN4, MCTS1, AC011379.1, TGIF1, FAT1, ENSG00000226072, TPK1, SNORD115-39, FARP1, DBNDD1, RNU6-1218P, RPS3AP32, SNHG33, BNIP1, HDLBP, TTYH1, TNKS2-DT, LRRIQ1, MIRLET7IHG, EXOC8, ENSG00000240429, PPM1L, MX2,
ENSG00000249028, ENSG00000246263, CSNK1A1, ENSG00000255885, NCOA7, ITGA5, ASB18, ENSG00000233352, PRAMEF31P, FKBP3, RBM26, ELOBP1, CRISP2, PANK1, RPS13P3, ENSG00000206828, TMBIM1, VPS25, PCDH15, VARS1, RN7SL868P, AL512625.2, ENSG00000253330, LOC105379224, SLC30A6,
ZFAT-AS1, MGA, ENSG00000238018, RN7SKP242, SLC35A1, RAD52, SORBS1, H3Y1, ENSG00000243423, DUS2, KRT10, PDGFRL, AC024451.4, C15orf40, KRTAP10-3, HEATR5B, RPS4XP16, CTNNB1, HARS2, ENSG00000254286, DDX60, ENSG00000259533, RND1, MDP1, WDR12,
CDC23, BRF1, ENTREP3, SLC2A11, OFD1, ENSG00000140650, SEMA4F, AL731537.2, RN7SL788P, RHOBTB3, AC002563.1, GEMIN8, PPHLN1, LINC01890, NIPBL, RBM47-AS1, OR2AG1, CEP170, ALG11, ENSG00000224550, APELA, GEN1, PDZD8, PLEKHM3, KCTD9,
RBMS2, PIGB, PRKAA1, CAPN5, ENSG00000264340, ENSG00000176124, TRIM41, SFSWAP, ENSG00000241932, PGLYRP3, FAM169BP, AL109838.1, CIT, NEK8, BDKRB1, RAN, CANX, MIR548N, RASSF1-AS1, CD274, SAMD12, BEAN1, RBM24, ENSG00000181741, SRP14,
AC068389.2, PRR11, AC019193.2, ENSG00000256594, COPB1, TMEM98, TRAPPC12, AL355472.2, AC025437.1, AC129507.3, CLSPN-AS1, ZDHHC17, AATF, HTD2, LCDR, KCNAB1, POLG2, TRAF3IP3, MTATP6P26, RNVU1-22, GTF3C2-AS2, AC023051.1, LMO7, PIK3CA, NOS3,
CCL5, PCBP2, LNCARSR, SEMA3A, MUS81, NKIRAS1, CATSPERG, PTP4A2, GARRE1, TJP2, BCAS2, ENSG00000158169, CYB5R2, NECAB2, GPR179, MBL2, SOX6, NRBP1, ENSG00000246851, EEF1B2, ENSG00000224078, SERPING1, KGD4, FBXO33, SUN1,
ITGB1, RAD21, ENSG00000172799, CNIH4, AC008060.4, SLC36A1, VRK3, TMEM14B, LOC124903667, ANK2, RN7SL272P, TMEM200A, INAVA, RNASE4, SNAPC3, USE1, ZNF233, MIR581
